ceramide metabolic process (GO:0006672)
Drosophila melanogaster, FlyEnrichr library GO Biological Process 2018

Set type: genes annotated to a Gene Ontology biological process

Genes (10):
Mulk SMSr bwa ORMDL Cerk ifc schlank CG15533 CDase CG15534
